Organism: Xenopus tropicalis
Source: Alliance of Genome Resources disease annotations
Evidence codes: IEA electronic annotation

Associated genes (1):
- LOC105947414 (adapter protein CIKS): implicated via orthology, IEA based on TRAF3IP2 (Hsa)

Disease: psoriasis 13
A psoriasis that has material basis in variation in the TRAF3IP2 gene on chromosome 6q21.
Identifier: DOID:0111287
Synonyms: psoriasis 13, susceptibility to; Psoriasis Susceptibility 13; PSORS13
Parent terms: is a psoriasis
